Disease: Delayed Hypersensitivity
Species: Homo sapiens
Database: DisGeNET, all sources
UMLS: C0020522
Class: Pathologic Function

Score 0.3 or more (1):
ALB

Score 0.1 to 0.3 (6):
- GATA3 (GATA binding protein 3)
- CXCR3 (C-X-C motif chemokine receptor 3)
- HLA-DQA1 (major histocompatibility complex, class II, DQ alpha 1)
- HLA-DQB1 (major histocompatibility complex, class II, DQ beta 1)
- IL17A (interleukin 17A)
- CCL2 (C-C motif chemokine ligand 2)
